Phenotype: myometrium hypoplasia
Species: Mus musculus
Database: Mouse Genome Informatics, Mammalian Phenotype annotations of single-gene genotypes
Description: decrease in the number of normal cells in normal arrangement in the myometrium, typically resulting in decreased size
Identifier: MP:0009090
Synonyms: hypoplastic myometrium; myometrial hypoplasia; uterine smooth muscle hypoplasia
Parent terms: is a abnormal myometrium morphology

Genes whose perturbation gives this phenotype (2):
- Csf1 (colony stimulating factor 1 (macrophage)): Csf1<op>/Csf1<op> PMID:1887865
- Fshr (follicle stimulating hormone receptor): Fshr<tm1Saco>/Fshr<tm1Saco> PMID:11089565
